# enlarged olfactory bulb

Organism: Mus musculus
Source: Mouse Genome Informatics, Mammalian Phenotype annotations of single-gene genotypes

increased size of the forebrain region that coordinates neuronal signaling involved in the perception of smell; it receives input from the sensory neurons and outputs to the olfactory cortex

Genes whose perturbation gives this phenotype (1):
- Pdzd8 (PDZ domain containing 8): Pdzd8<tm1b(EUCOMM)Wtsi>/Pdzd8<tm1b(EUCOMM)Wtsi> PMID:35227461

Identifier: MP:0010058
Synonyms: increased olfactory bulb size
Parent terms: is a abnormal olfactory bulb morphology
